vulval cell
Caenorhabditis elegans, WormBase anatomy annotations

Hermaphrodite vulva

Identifier: WBbt:0004483
Parent terms: is a vulval syncytia precursor

Genes expressed here (2):
- nhr-57 (Nuclear hormone receptor family member nhr-57): WBPaper00056812
- selt-1.1 (Thioredoxin reductase-like selenoprotein T homolog selt-1.1): WBPaper00051003
